TP63 (tumor protein p63)
Homo sapiens, ChEA3 tissue library, prostate

Content: genes co-expressed with the factor in samples of this tissue

Co-expressed genes (300):
DSC3, ITGA6, ANXA8, NIPAL4, SACK1B, NRG1, S100A2, ITGB6, PKP2, LIMA1, GPR87, ANXA8L1, COL17A1, FERMT1, BNC1, EGFR, SNAI2, DUSP7, LPCAT2, ARL4C, LAMC2, ST6GALNAC2, FLRT3, CDH3, DSE,
MOB3B, KLF7, TGFA, FAT2, PERP, SH3RF2, IL20RB, S100A14, LPAR5, TMEM154, SOX15, TNS4, SOWAHC, FGFBP1, ARPC2, HNRNPA1P33, HOXD11, TMEM40, SFN, CAV2, CD109, KRT9, STON2, MPZL2, IFNE,
SERPINB13, PLEK2, DSP, EFNB1, MCC, CDK6, TRIM29, RAB7B, PGAP4, GJB3, SERPINB5, PTPRK, DAPP1, IL1A, HOXD10, CALML3, SLC31A2, MYO1B, STK17A, OSBPL3, ZBED2, AMIGO2, KRT17, SLC2A9, DRC11,
GNA15, ARL4D, KLK10, CD44, SLC20A2, TBC1D2, TRAF3IP2, PRSS12, SOX7, THSD1, RNF128, GSDME, RNF217, GJB5, KLK8, PDLIM1, CLDN1, CLCA2, NTF4, KRT19, TPBG, CAST, KLF5, KRT14, GSTP1,
DEPDC7, GJB2, AFAP1L2, DSG3, PHLDA1, KRT5, ARHGEF28, COL4A6, VSNL1, ADGRF4, CSTA, PPP1R14C, MEAK7, ACSL4, LYLDT1, IRF6, AREG, NECTIN1, PORCN, RPEP6, F3, FOXQ1, GSDMC, OAT, CTC-518B2.8,
IL1RAP, PTHLH, CDH13, AJUBA, ITGB4, GJB4, LAMB3, IGSF3, ATP10D, ANXA3, INPP4B, CAV1, RAD51AP2, PDPN, LAMA3, HBEGF, GCNT1P3, LUZP1, CYP27B1, SLC38A5, NFE2L2, PLK2, GCNT4, SIRPA, CAPNS2,
MMP28, KRT16, HTR7, KLK9, FRMD6, SDC1, INHBA, CARD10, MICALL1, TMLHE, FST, VPS4B, DGKA, PLEKHA1, WNT7A, GJB6, EXOC6B, UNGP3, SLC6A15, PPP4R1, FSTL3, KLK7, PPL, IL18, SERPINB2,
UBA6, FAM110C, EHD2, CAPG, MSMO1, PPP1R13L, IER3, FOLR3, SERPINB1, FEZ1, DLK2, SERPINB12, CERS3, TGM1, ANXA2, STK24, HES2, EOGT, SERPINB8, BICD2, PYCARD, SDC4, LRRC8A, ARHGEF4, PTPRZ1,
KHSRPP1, EPGN, PDCD1LG2, TFPI2, CCND2, PCSK9, RP11-1070A24.1, TIPARP, IFNA1, DST, HOMER3, DUSP6, MTSS1, ALS2CL, SERPINE2, KDSR, SDR42E1, CTSV, MET, S100A10, G0S2, C1orf74, HMGA2, CBLC, BLCAP,
B3GNT5, FGF11, CD59, FAS, RP11-1223D19.6, PTGFRN, XDH, KRT17P3, TRIP6, PSTPIP2, KRT16P4, UGT1A4, IL1RN, ANXA1, RP11-397J20.1, ITGA2, FBXO39, CLTB, STOM, THBS1, EREG, PPP4R1L, TINAGL1, RTTN, CASP1,
FGD6, PRNP, LIMK2, PLCXD2, KRT17P6, RPL17P11, RGS20, DKK3, ELK3, GADD45A, ARSJ, LRRC8C, RAC2, N4BP1, RTKN, GALNT5, KRT6B, KRT6A, PLP2, DNAJB3P, IFI16, CD82, MMP14, TGFBR2, CLMB,
RP11-270F18.2, UGT1A5, PLXNA2, ANO6, RND3, CAMSAP2, ETS2, DCBLD1, CLIP4, COL7A1, PHLDB2, GPR68, ETHE1, ITGB8, DUOX1, PLCH2, CARD6, IFNK, AKIRIN2, SERINC2, SPHK1, INPP1, DUOXA1, VEGFC, SYK
